Organism: Homo sapiens
Source: DisGeNET, all sources (part 1 of 2)
Class: Neoplastic Process

Score 0.1 to 0.3 (914):
ACTB, ACTN4, ADAM10, ADM, PARP1, ADRA1A, ADRA2B, AFP, AGER, JAG1, AGT, AGTR1, AHR, AKT1, AKT2, ALB, ALCAM, ALDH1A1, ALK, ANGPT2, ANPEP, ANXA1, ANXA2, ANXA5, APEX1,
XIAP, APP, KLK3, AQP1, AQP3, AR, AREG, ARF6, RHOA, RHOC, ARHGDIB, ATF3, ATM, AXL, CCND1, BCL2, BDNF, CEACAM1, BMI1, BMP2, BMP4, BMP7, BRCA1, BRAF, BRS3,
BSG, KLF5, CA9, DDR1, CALR, CAMP, CAPNS1, CASP1, CASP3, CAT, CAV1, RUNX2, RUNX1, RUNX3, CCK, CCNB1, CCND2, CD34, CD44, CD47, ADGRE5, CD151, CDK1, CDC25A, CDC42,
CDH1, CDH11, CDK2, CDK4, CDK5, CDKN1A, CDKN1B, CDKN2A, CDX2, CEACAM5, CFL1, CEACAM3, CEACAM7, CHI3L1, CLU, CLIC1, CCR7, KLF6, CLDN4, CLDN7, ATF2, CRK, CRMP1, CRP, MAPK14,
CSF1, VCAN, CCN2, CTNNB1, CTNND1, CTSB, CTSD, CTSK, CTSL, CUX1, TIMM8A, DLD, DNMT1, DOCK1, DPP4, E2F1, E2F3, TYMP, ECM1, ECT2, LPAR1, EDN1, EDNRA, EGF, EGFR,
EGR1, EPHA2, EIF4E, CTTN, ENO1, EPAS1, EPHA1, EPHA3, EPHB2, EPHB4, ERBB2, ERBB3, ERG, ESR1, ESR2, ETS1, ETV4, ETV5, EZH2, F2R, F2RL1, F3, FABP5, PTK2B, FASN,
EFEMP1, FGF2, FGF7, FGF9, FGF13, FGFR1, FGFR2, FGFR4, FOXC1, FOXC2, FOXM1, FOXO1, FOXO3, FLNA, FLT1, FLT4, FN1, FOS, FOSB, MTOR, NR5A2, FUT4, GABPA, GAS6, GATA3,
GATA6, GDNF, GFAP, GH1, GJA1, GPC3, GLI1, GLI2, GPI, CXCR3, GPER1, GPR42, GRN, CXCL1, GSK3B, GSN, GYPA, GYPB, GYPE, HDAC1, HDGF, HGF, HIF1A, HMGB1, HMGA1,
HMMR, HMOX1, NR4A1, FOXA1, FOXA2, HNF4A, HOXA1, HOXA9, HOXB7, HOXD10, HES1, HSF1, HSPA4, HSPA5, HSPB1, HSPB2, HSP90AA1, HSPG2, TNC, ICAM1, ID1, IDH1, IFI27, IFNG, IGF1,
IGF1R, IGF2, IGFBP2, IGFBP3, CCN1, IL1A, IL1B, IL6, CXCL8, CXCR2, IL10, IL11, IL17A, ILK, CXCL10, ITGA6, IRS1, ITGA5, ITGAV, ITGB1, ITGB3, ITGB4, JAK2, JUN, JUNB,
JUND, CD82, KDR, KISS1, KIT, KRAS, KRT19, L1CAM, LAMC2, RPSA, STMN1, LASP1, LCN2, LDHA, LEP, LGALS1, LGALS3, LIF, LIMK1, LOX, LOXL2, LPA, LRP1, TACSTD2, TM4SF1,
EPCAM, SMAD2, SMAD3, SMAD4, SMAD7, MCAM, MCL1, MDM2, MET, MIF, MITF, MKI67, MLH1, MMP1, MMP2, MMP3, MMP7, MMP8, MMP9, MMP11, MMP12, MMP13, MMP14, MMP15, MSI1,
MSN, MST1, MT-CO2, MUC1, MUC2, MUC4, MUC5AC, MYC, MYCN, CEACAM6, NEDD4, NEDD9, NFE2L2, NFKB1, NGF, NME1, NOTCH1, NOTCH3, YBX1, NT5E, NTRK1, ROR2, DDR2, NTSR1, OSM,
PEBP1, PRDX1, SERPINE1, SERPINB2, PAK1, PRKN, PAX6, PCNA, PDGFRA, PDGFRB, PECAM1, SERPINF1, PFN1, CDK14, PGF, PGR, ABCB1, SERPINB5, PIK3CA, PIK3CB, PIM1, PIK3CD, PIK3CG, PIK3R1, PIN1,
PKM, PLAG1, PLAU, PLAUR, PLG, PLK1, POU5F1, PPARG, PTPA, PRKAA1, PRKAA2, PRKAB1, PRKCA, PRKCB, PRKD1, MAPK1, MAPK3, MAPK7, MAPK8, MAP2K1, MAP2K7, PRL, PROS1, PROX1, LGMN,
PSG2, PSMD9, PTEN, PTGS2, PTHLH, PTK2, PTK7, PTPN11, PVT1, PXN, RAB5A, RAB27A, RAC1, RAD51, RAF1, RAP1A, RAP2B, RASA1, RASGRF1, OPN1LW, RELA, RET, ROBO1, ROCK1, ROS1,
RPE65, RPS6KA3, S100A1, S100A4, S100A8, S100A9, S100A10, S100B, TSPAN31, SATB1, CCL2, CCL5, CCL18, CCL19, CCL20, CCL21, CXCL5, SDC1, SDC2, SDCBP, CXCL12, MAP2K4, SFRP1, SFRP2, SGCB,
ST6GAL1, SIX1, SKP2, SLC2A1, SLC9A1, SLC16A1, SLC22A3, SNAI2, SMARCA4, SMN1, SMN2, SNAI1, FSCN1, SOD2, SOS1, SOX2, SOX4, SOX9, SP1, SPARC, SPI1, SPINK1, SPOCK1, SPP1, SRC,
SRF, SSTR4, ST14, STAT1, STAT3, STAT5A, STAT5B, STIM1, AURKA, STK11, SYK, SYT1, ADAM17, TAGLN, TAFAZZIN, TCF4, TBX3, ZEB1, TERC, TFF1, TFF3, TGFA, TGFB1, TGFB2, TGFBI,
TGFBR1, TGFBR2, TGM2, THBS1, TIAM1, TIMP1, TIMP2, TIMP3, TLR2, TLR4, TSPAN8, TNF, TP53, TPD52, TRAF6, TWIST1, TXN, UCHL1, UVRAG, VCAM1, VCP, VDR, VEGFA, VEGFC, EZR,
VIM, VTN, WNT5A, WNT11, XIST, PTP4A1, CXCR4, AIMP2, TFPI2, ADAM12, FOSL1, HMGA2, MIA, MLRL, NCOA3, ARID1A, FZD4, FZD7, RECK, CUL4A, LGR5, STC2, TP63, SOCS1, BECN1,
ADAM9, TNFRSF6B, IQGAP1, NRP1, CCN4, PROM1, NR1I2, ARHGEF7, SPHK1, SQSTM1, WASL, HSPB3, SOCS3, SEMA5A, SPAG9, CLDN1, MTA1, LPAR2, DCLK1, PTTG1, IL32, PDLIM7, KLF4, SLIT2, ADIPOQ,
GRAP2, NTN1, ABCG2, MAP4K4, ROCK2, GDF15, NPEPPS, BAG3, CXCL14, BCAR1, MTSS1, ZEB2, GAB2, NUAK1, SCO2, AKT3, HDAC6, WASF2, MSLN, SPRY2, NET1, PAK4, DLC1, NDRG1, RACK1,
NDC80, YAP1, VAV3, CIB1, ZNRD2, HTATIP2, OLFM4, AHSA1, PDLIM5, PDPN, POSTN, KHDRBS1, CXCR6, DCTN6, NES, WASF3, HPSE, LILRB1, SMR3B, CKAP4, FERMT2, IL24, UBE2C, PTP4A3, FSTL1,
RASSF1, WIF1, KLF8, MMRN1, DKK1, KDM1A, PEG10, SIRT1, ANGPTL2, BRD4, LPAR3, SNHG1, TRIM29, CADM1, SPDEF, BRMS1, RNF19A, POLDIP2, LATS2, GREM1, DKK3, PDCD4, RABGEF1, SGSM3, SETD2,
CD274, CERS2, PSAT1, ADGRE2, NOX4, IL22, ASAP1, FOXP3, TMED7, NDUFA13, ANGPTL4, ING4, LEF1, GOLM1, TNFRSF12A, ZBTB7A, SIRT7, SIRT6, GDE1, WWOX, TPCN1, TLR9, TERF2IP, FBLIM1, TRIM44,
TRPM7, TUG1, ANO1, FBXW7, LARP6, MEG3, PBK, METTL3, TMPRSS4, ACKR3, SMURF1, SALL4, GFOD3P, CEMIP, DANCR, NDRG2, SEMA6A, MRTFA, CIP2A, CXCL16, GAS5, GOLPH3, GORASP1, SMYD3, CDCP1,
WNK1, FSD1, HMGN5, SLC52A2, PDGFD, TET1, CD276, ARHGAP24, SESN2, FSD1L, MYCBPAP, MIEN1, KISS1R, AFAP1-AS1, FOXD2-AS1, HAVCR2, ATAD1, SNHG7, SNHG12, WNT3A, IL33, MTDH, MUC16, FOXQ1, PRRT2,
CYTOR, UCN3, NLRP3, FMNL2, CTHRC1, LRG1, PRAP1, PWAR1, DNAJB7, DAB2IP, FEZF1-AS1, ZEB1-AS1, HOXA11-AS, FOXK1, CASC2, NEAT1, LYPD5, SNHG15, DLX6-AS1, TRIM59, MACC1, SOX2-OT, TICAM2, MALAT1, KMT5A,
HAGLR, CASC15, MIRLET7B, MIR100, MIR106A, MIR106B, MIR107, MIR10A, MIR10B, MIR122, MIR125A, MIR126, MIR130A, MIR130B, MIR132, MIR134, MIR136, MIR137, MIR139, MIR140, MIR141, MIR142, MIR143, MIR144, MIR145,
MIR146A, MIR148A, MIR149, MIR150, MIR152, MIR154, MIR155, MIR15A, MIR15B, MIR17, MIR182, MIR183, MIR184, MIR185, MIR186, MIR191, MIR193A, MIR195, MIR197, MIR199A1, MIR199A2, MIR199B, MIR19A, MIR19B1, MIR20A,
MIR200A, MIR200B, MIR200C, MIR203A, MIR204, MIR205, MIR206, MIR21, MIR210, MIR211, MIR212, MIR214, MIR215, MIR217, MIR219A1, MIR22, MIR221, MIR222, MIR223, MIR224, MIR23A, MIR23B, MIR25, MIR26B, MIR27A,
MIR27B, MIR29A, MIR29B1, MIR29B2, MIR29C, MIR301A, MIR302A, MIR30A, MIR30B, MIR30C1, MIR30C2, MIR30D, MIR31, MIR32, MIR320A, MIR34A, MIR34B, MIR34C, MIR93, MIR96, MIR98, MIR99A, MIAT, ZFAS1, MIR133B,
MIR135B, MIR148B, MIR326, MIR330, MIR335, MIR338, MIR339, MIR340, MIR342, MIR367, MIR376C, MIR373, MIR196B, MIR361, MIR375, MIR378A, MIR381, MIR383, MIR384, MIR423, MIR424, MIR425, MIR429, MIR448, MIR449A,
MIR363, MIR433, MIR451A, MIR409, MIR410, MIR485, MIR490, MIR146B, MIR202, MIR493, MIR494, MIR495, MIR193B, MIR497, MIR503, MIR506, MIR486-1, MIR455, POU5F1P3, CRNDE, MNX1-AS1, POU5F1P4, UCA1, SNHG20, MIR539,
MIR590, MIR613, MIR625, MIR630, MIR638, MIR92B, MIR663A, LINC00460, DNLZ, CCR2, MIR454, MIR675, CDKN2B-AS1, HOTAIR, MIR216B, MIR940, MIR708, MIR543, MIR874, CD24, MIR1271, TMED7-TICAM2, HOTTIP, LUCAT1, OCLN,
CCAT1, SNHG16, TMX2-CTNND1, COMMD3-BMI1, SPRY4-IT1, PCAT1, LINC-ROR, PANDAR, BLACAT1, GHET1, CDR1-AS, MTCO2P12, H3P23, H3P10

Score below 0.1, mostly text-mined (5708):
ANGPT1, BMAL1, STS, BAX, BGN, CASP9, CD81, CDH2, CCR5, CNTN1, COX8A, CSE1L, CSF1R, CSF3, DACH1, DCN, ELANE, ENG, EPO, ESRRA, ETV1, F2, FOXF1, FLOT2, FOSL2,
GAB1, HDAC2, HIC1, HOXA10, IGFBP7, ITGA2, ITGA3, JAK1, LUM, MARCKS, ME1, MGMT, NFATC1, NFATC2, NOTCH2, ROR1, ODC1, PDK1, PRRX1, PPARD, PTBP1, RAP1B, RAP1GAP, RRM2, TCF12,
TP73, TPT1, VASP, WNT1, SLC7A5, TAGLN2, PIK3R3, CCN6, APLN, SLC16A4, SLC16A3, AIM2, ADAMTS1, KDM4A, ACTR2, DLEU1, KAT5, TXNIP, TPX2, TBC1D9, NUSAP1, NLK, NANS, MKS1, PARD3,
EIF5A2, RAB25, PAK5, AICDA, MIB1, PCDH10, LGR6, NOD2, VTCN1, LIN28A, ING5, LMLN, TWIST2, LINC00261, HOXA-AS2, FENDRR, MIR192, MIR296, MIR33A, MIR324, MIR377, MIR379, MIR382, DUXAP9, MIR4435-2HG,
MIR362, MIR452, MIR491, NORAD, MIR542, MIR574, MIR615, MIR622, MIR655, MIR744, MIR1246, MIR1290, APC, KLF9, BTG1, CAPN2, CDC20, CDH17, CDKN1C, CDKN3, CCR1, COL11A2, CRKL, CSF2, CTSS,
DPYSL3, ATN1, HBEGF, ELF3, EPS8, FAT1, FPR2, GBP1, GTF2H1, HNRNPK, HOXC10, HSPA9, KNG1, KPNA2, KRT7, KRT17, LAMB3, MDK, CXCL9, MAP3K11, MME, MMP16, MSMB, MYH9, NCAM1,
NUCLEOLIN, NGFR, NOS3, NPM1, NRAS, PKD1, PLAT, PLD1, PLD2, POMC, KLK6, PTX3, S100A7, SCD, SET, SOX11, STC1, TBX5, TCF21, TERT, TLN1, NR2C2, HSP90B1, VHL, YY1,
BTG2, SPOP, PPM1D, IFITM1, BHLHE40, KHSRP, TNFSF11, ADAM15, DLK1, MBD2, ARHGEF2, CD163, NHERF2, NHERF1, ATG5, PCLAF, PRMT5, FBLN5, CXCL13, SPINT2, KDM5B, ESM1, PSIP1, NISCH, EPB41L3,
SATB2, USP22, TRAM1, NUP62, LRIG1, DGCR5, FOXP1, PYCARD, UHRF1, DCTN4, IL23A, SOX18, KRT20, DLL4, SLC52A1, CEP55, PRR11, PAG1, MMP26, S100A14, TBL1XR1, NANOG, VANGL1, TMPRSS13, BRMS1L,
SPZ1, STARD13, TP53INP1, MSI2, DDX53, GPRC6A, MIR127, MIR18A, MIR187, MIR198, MIR299, MIR337, MIR372, MIR489, MIR519D, MIR505, MIR483, MIR532, MIR584, MIR650, MIR652, HULC, ZEB2-AS1, PCAT6, NNT-AS1,
CASC9, SNHG14, RN7SL263P, SERPINA3, AKR1B1, ANXA7, BIRC3, AQP5, RND3, BCAT1, BCL6, BMP6, BRCA2, VPS51, CD40, CDK6, CEBPB, CFTR, CMA1, CCR4, CLDN3, CREB1, CRYAB, DECR1, DNMT3A,
DNMT3B, DUSP1, S1PR1, EPHB6, ERBB4, ETS2, F2RL2, FAP, FGFR3, GAST, GRB7, HCLS1, HYAL1, IGFBP5, CXCR1, IL18, IDO1, ITK, LAMP1, LIMK2, MEF2D, MGAT5, MMP10, MYLK, NEK2,
NOS2, NTS, PDPK1, SERPINE2, PKD2, PLA2G2A, PLOD2, PLRG1, PLXNB1, PODXL, PPIA, PTN, QSOX1, PTPN1, PVR, MOK, RDX, REG1A, RHO, RNASE1, RNASE3, S100A2, SLPI, SNCG, SOAT1,
SPINT1, MAP3K7, TCF3, TCF7L2, PRDX2, TFAP2A, TM7SF2, TNFRSF1B, TOP2A, CRISP2, VCL, NSD2, WNT2, YWHAZ, ZFP36, MZF1, TUSC3, USP9X, BAP1, CUL4B, GEMIN2, CFLAR, HDAC3, WASF1, ARTN,
CLDN6, LATS1, SCAF11, MTA2, PIWIL1, TRIP13, HDAC9, FGF19, DNM1L, TSPAN1, TRAP1, SEMA3A, GPNMB, HOXB13, SEMA4D, ATG7, AGR2, IGF2BP3, RALBP1, BTG3, ANXA10, MORC2, KDM2A, SULF1, FBXW11,
SASH1, SUZ12, CORO1C, SLC39A6, TNFAIP8, PRPF31, NUPR1, AGO2, MCAT, MCTS1, HIPK2, EEF2K, STOML2, F11R, ASCC1, EGFL7, MUC13, AKR1B10, PCBP4, GOPC, RAB22A, OPRPN, AHNAK, MUL1, TIPE2,
HAND2-AS1, CPEB4, SPRY4, MINDY4, ORAI1, MRGPRX3, MRGPRX4, GPR151, AMOT, CBLL2, OXER1, RASSF6, PRSS55, CADM2, TINCR, MRGPRX1, SCAI, MIRLET7C, MIR188, VN1R17P, GPR166P, MIR370, MIR431, MIR498, MIR501,
CERNA2, MIR33B, MIR421, MIR577, MIR582, MIR605, MIR661, MIR300, MIR876, MIR873, MIR374B, MIR944, MIR1275, LINC00673, LINC01133, CCAT2, H3P40, ALDOA, ALOX12, ANG, ANXA3, ANXA4, FAS, AQP4, ARHGAP1,
ARRB1, BCL9, BCYRN1, C5AR1, CAD, CALCA, CALM1, CALM2, CALM3, CASP8, CCNE1, CD2, CD36, CD74, CDC25B, CHRM3, CLCN3, CCR3, CCR6, COL1A1, COL11A1, CPE, CPOX, CR1, CREBBP,
CTBP2, CTNND2, CYP1B1, CYP19A1, DUSP4, DUSP6, DVL2, EFNB2, EIF4EBP1, EIF5A, MARK2, ERCC1, EREG, FABP7, FGF1, VEGFD, FKBP4, FZD2, GNA12, GPT, GRB2, GZMB, NRG1, HK2, HLA-G,
HMGB3, HOXB9, HRAS, PRMT1, IGFBP1, IL6R, IL13, INSR, KRT18, LMNA, SMAD1, CD99, ABCC1, MSH2, MST1R, MSX2, MT1JP, MYD88, MYH2, NF2, NNMT, CCN3, NUCB2, TNFRSF11B, P2RX7,
PCSK6, PAEP, PAK2, REG3A, PAPPA, PAX3, PBX3, PFKFB3, PFN2, PLCG1, PRNP, PSMD10, PTGER4, PTK6, PTPN6, RAB27B, RAC2, RMRP, S100A6, CCL25, SGK1, SLC12A2, SOX5, SOX10, TBX1,
TBX2, TCF7, TFF2, TFRC, TGFB1I1, THBS2, TMPRSS2, TMSB4X, TPI1, TRAF2, TSG101, TTF1, TYRO3, ZNF217, PAX8, DEK, SNHG3, NR0B2, CUL1, PEA15, RAB11A, TNFRSF11A, TRIM24, CCN5, TM4SF5,
AURKB, MAPKAPK2, SOCS6, COX5A, RASAL2, CHD1L, TRAF4, KLK4, DLGAP5, TRIM14, ELMO1, MFN2, ABI1, HDAC5, KIF20A, TOB1, G3BP1, IFITM3, UBD, PLAC1, CCR9, KCNQ1OT1, WWP1, DNAJB4, GALNT6,
PARK7, DAAM1, SIRT3, CBX7, SMUG1, WWTR1, FBXO8, MYOF, IL37, REM1, NOB1, RACGAP1, LINC00312, IL21R, TRPV2, GTSE1, RAB23, SYTL2, ALKBH5, LGR4, ASAP3, KDM3A, ZNF395, AJAP1, GKN1,
PDXP, MIIP, FAT4, RAB11FIP1, SRCIN1, SOX7, ITCH, LOXL4, PROK1, FOXP2, NACC1, KLF17, VPS37A, LINC00052, PDIK1L, PAQR3, PEBP4, HNF1A-AS1, LINC00511, MIRLET7G, MIR216A, MIR28, MIR30E, MIR151A, MIR302B,
MIR328, MIR345, MIR346, MIR374A, MIR20B, SNHG6, MIR592, MIR599, MIR301B, CASC11, MIR664A, MIR1236, MIR466, DSCAM-AS1, ADAMTS9-AS2, LNCNEF, ADAM8, ADRB2, APLNR, ALOX15, AMBP, APOA1, FASLG, ARF1, RHOB,
ARHGAP5, ASCL2, C1QBP, SERPINH1, KRIT1, CDK8, CENPF, CHGA, CHKA, CRIP1, CSPG4, CST3, CST6, CTBP1, CTSZ, CYBB, CYP24A1, DAB2, CD55, DAPK1, GADD45A, DLX4, DMBT1, DUSP5, E2F5,
ECE1, ELK3, EMP1, EP300, FUS, FUT1, GALNT2, GAPDH, GATA2, GDF2, SFN, GPX2, GPX3, GRP, MSH6, HAS2, HOXA13, HOXB5, HPN, HSPA2, IFNA1, IFNA13, IL2RB, IL13RA2, IRF1,
ITGA7, KIF2A, KRT8, LAMA4, LGALS9, LIFR, LPL, LYN, MECP2, RAB8A, MSR1, MVD, GNE, NOTCH4, NTRK2, P2RX5, P2RY2, PAX2, PITX2, PLA2G1B, PLA2G4A, PLXNA1, PPM1A, SRGN, PRKCE,
MAP2K5, RAC3, RARB, PLAAT4, RB1, RECQL, RPN2, RPS6KA1, S100A11, SAA1, CCL7, SDC4, SEMA3F, SIM2, SIPA1, SOX1, SOX12, SRI, SRPK1, SRY, TACR1, NR2F2, NKX2-1, TP53BP2, TPM1,
TPM3, TRIP6, SUMO1, UTRN, XBP1, XRCC5, USP7, RAB7A, PSCA, SPARCL1, BCAR3, DYRK2, DENR, TNFRSF25, MBTPS1, TNFSF10, NRP2, KAT2B, DIRAS3, ITGBL1, KL, RGS6, SH3PXD2A, SETDB1, DLEC1,
SRA1, CHAF1A, TRIM28, TNK2, KLF2, CPQ, SLC34A2, SPAG5, TRIM16, NFAT5, SUB1, KIF2C, PKP3, CHEK2, SIRT2, DICER1, ARL2BP, DAPK2, SLC7A11, KLK5, CHD5, GNL3, FOXD3, SIGLEC7, SND1,
DKK4, DKK2, RPS6KA6, RGCC, ATAD2, CARD10, SENP1, RRM2B, DELEC1, VTA1, MED15, DCUN1D1, TET2, IMP3, LAPTM4B, STYK1, ZNF331, TRPV6, FERMT1, RETN, SLC12A9, MTA3, ROBO3, FNDC3B, DEPTOR,
STK33, CDC73, MCPH1, CAMKMT, GRHL2, FER1L4, SETD7, HM13, MAP1LC3B, ANIB1, DACT2, BICDL3P, MIR7-3HG, SCARA5, RAB7B, SERPINA13P, MIR7-1, MIR7-2, MIR7-3, MIR99B, MIR302C, MIR31HG, MIR488, MIR492, MIR504,
MIR508, MIR509-1, RASSF10, MIR544A, MIR411, MIR449B, MIR564, MIR598, MIR618, MIR629, MIG7, OIP5-AS1, MIR758, MIR671, MIR765, MIR888, MIR877, AGAP2-AS1, MIR1247, MIR1297, MIR1301, MIR718, MIR761, CBR3-AS1, LSINCT5,
NPTN-IT1, IATPR, WSPAR, LOC110806263, LNCRNA-ATB, ADAR, AK4, ALDH1A3, ERGIC1, ANCR, BIRC5, APOE, APRT, ARHGDIA, ARNT, ASPH, ASS1, AZGP1, BACH1, BAG1, BIK, CXCR5, PTTG1IP, CA8, CALCR,
CALD1, CAST, CDH3, CDH5, CDK9, CHRNA4, CKS2, CNN1, CPT1A, CSK, CTNNA1, DBN1, DDIT3, DDX5, CYB5R3, DIAPH1, DPEP1, DPT, RCAN1, DSG2, EDNRB, MEGF8, ELAVL3, EN2, EPHA4,
EPHB1, STX2, ESRRG, FABP4, FGF5, FGF10, GPC5, FHL1, FOXL1, FLI1, FLNC, FOLH1, FOLR1, FTH1P3, FUT8, G6PD, KAT2A, GJB1, GLS, GNRH2, GOLGA2, GRK6, HGFAC, HK1, HOXA5,
HOXB8, HSPA8, HSPD1, HTC2, IDH2, IGFBP4, IGFBP6, IL1RN, IL2RA, IL4, IL6ST, FOXK2, INPPL1, IRAK1, IRF2, ISG20, ISL1, KCNH2, KIF5B, LAMC1, LAMP2, LGALS3BP, FADS1, LRP6, MCM7,
CD46, MDM4, MFAP1, MIP, MMP19, MNAT1, MRC1, MSH3, MT1G, MTTP, MUC6, TRIM37, MYBL2, MYO5A, MYO10, PPP1R12A, NELL1, NEFL, NEO1, NEU1, NODAL, NOVA1, NPC1, NPR1, PAWR,
CDK16, PDK4, SERPINA1, PITX1, PLEC, SEPTIN4, PON1, PPP1CA, PRKCI, PRSS3, KLK7, PRSS8, HTRA1, KLK10, PSAP, PTCH1, PTGS1, PTPN13, PTPN14, RAP2A, RARRES1, RPL10, RPL34, RPL36A, RPS6KA2,
RPS6KB1, RSU1, MAPK12, CCL8, CX3CL1, SDHB, SELE, SELP, SFRP5, SHMT2, SIAH1, SLC5A5, SMARCB1, SREBF1, SSRP1, SST, STAT6, TAC1, TEK, TFAP2C, TGFB3, THBD, THBS4, THY1, TNFAIP2,
TNFAIP3, TP53BP1, TRIO, TRPC6, TSC2, TYRP1, USP4, VAV2, TRPV1, WAS, WIPF1, WEE1, WNT10B, XRCC1, ZFX, ZIC2, ZYX, BSND, SEMA3B, MFAP5, IFT88, TAM, KDM5C, RASAL1, SMARCA5,
LMO4, DYNLL1, IRS2, RIPK1, CD164, INPP4B, SOCS2, DLEU2, CDK5R1, PER2, BCL10, F2RL3, MAP3K14, GPRC5A, UNC119, ZBED1, NOG, MSC, GCNT3, ADGRG1, TRIP10, WTAP, AKAP12, IKBKE, HDAC4,
TOX4, IQSEC1, ARHGAP25, SMC4, TENM1, TUBA1B, MCRS1, SLC9A6, SEMA4B, SEMA3C, NEBL, ARL6IP5, GNA13, DLL3, PLK4, GIPC1, IQGAP2, SEPTIN9, PPP1R13L, PGRMC1, UTS2, GADD45G, RAB40B, DSTN, CNMD,
ADAMTS5, HHLA2, PTENP1, POLI, MGLL, VASH1, CILK1, NT5C2, PALLD, KDM4C, KDM6B, MAU2, SIRT4, RYBP, ZNF281, RIGI, KIF4A, PANX1, CFAP45, HAVCR1, STEAP1, HBP1, ATP2C1, NOX1, LAT,
PELP1, MTBP, PALD1, PCDH17, SRPX2, RBMS3, TMEM97, UBE2T, PRSS50, RMC1, PARD6A, GAL, ADIPOR1, CLDN18, IGF2-AS, PLAC8, PRRX2, LIMA1, ACKR4, LSR, TMEM8B, IL17D, RIPK4, ERRFI1, EPB41L4A-DT,
LY6K, ASPN, ESRP1, PGPEP1, BANP, PINX1, TNFRSF19, OTUB1, SLC39A4, ENAH, TEX11, SPHK2, C1GALT1, PREX1, SCUBE2, TRIB3, OVOL2, SENP2, ALX4, PCGEM1, HHIP, CSMD1, MARCHF7, NIBAN2, RHPN1-AS1,
TRPM8, DERL1, MMP28, GALNT14, NAA25, ZNF703, COL18A1, NECTIN4, DIAPH3, SHARPIN, RAB1B, KIF18A, ECRG4, KMT5C, MIR503HG, MIR22HG, NKD1, DIXDC1, SLC25A21, LINC00473, EGLN3, IL17F, AZIN2, C1QTNF6, FOXP4,
AGAP2, PLB1, SPAAR, GKN2, VWCE, SKA1, HEPACAM, ALKBH3, SBF2-AS1, LINC00319, LINC01139, GADL1, SKA2, SNHG5, MIR100HG, BCAR4, LIAT1, MIRLET7E, MIR129-2, MIR16-1, MIR181A2, MIR196A1, MIR208A, MIR24-1, MIR17HG,
MIR331, SUMO1P3, CISD2, MIR422A, RGMB-AS1, DUXAP8, MIR18B, FLVCR1-DT, MIR576, MIR589, MIR601, MIR608, MIR612, MIR628, MIR637, MIR647, MIR660, NBAT1, MIR769, MIR770, VTRNA2-1, MIR935, MIR1225, LOXL1-AS1, MIR1294,
MIR1179, MIR1260B, MAGI2-AS3, LINC01672, LINC01503, MIR4443, HIF1A-AS2, FALEC, PTCSC3, COMETT, PCBP2-OT1, MIR6852, TP53COR1, ABL1, ACACA, ACP3, ACTL6A, ACVR1B, ACVR2A, ADD1, GRK2, AP2A1, AHSG, ALOX5, BIN1,
ANXA6, APAF1, ARF3, ARSA, ATF1, ATRX, B2M, PRDM1, BLM, BMX, BST2, TSPO, FMNL1, CA11, CA12, CAPZA1, CCKBR, CD9, CD86, CD63, CD68, SEPTIN7, CDC6, CDC25C, CDH6,
CDH13, CDKN2B, CTSC, CNN3, CNR1, COL5A1, COMT, CPT2, CX3CR1, CYP1A1, DAPK3, DAXX, BRINP1, AKR1C1, DDX3X, DHX9, DEFB4A, DMD, DNAH8, DNM2, DSG3, DSPP, EEF2, EFNA1, EFNB1,
ELK1, ELN, EMP3, EMX2, EPHA5, EPHA7, EYA4, ERN1, EWSR1, EYA2, FBLN2, FBN1, FER, FKBP5, FOXG1, FOXF2, FOXD1, FOXJ1, FOXE1, FRK, FRZB, ACKR1, GATA4, GDF9, GJB2,
GLB1, GLO1, GLP1R, GNRHR, GPC1, CCR10, XCR1, GPX1, NR3C1, GUSB, GYPC, H2AX, HAS3, HFE, HLA-C, HNRNPA1, HNRNPA2B1, HNRNPU, HOXB2, HOXB3, HOXC6, HOXD9, HOXD13, HPR, HRC,
HSPA1A, HSPA1B, HSP90AB1, IAPP, IFNAR1, IFNB1, IGF2R, IGSF1, IKBKB, IL2, ING2, INHBA, PDX1, IRF7, ITGA9, JARID2, KCNH1, KIFC1, LAMB1, LBR, LGALS4, LGALS7, LPP, CAPRIN1, MXD1,
MAOA, MAP4, MAT1A, MAT2A, MAZ, MBD1, MBL2, MCM2, MEF2A, MAP3K1, MAP3K3, MEP1A, KMT2A, MSX1, MT1E, MT1F, MT1H, MT1M, MTAP, MT-CO1, MYB, MYH10, MYL2, NFATC3, NOP2,
NONO, NOS1, NR4A2, OLR1, P4HB, PA2G4, PCBP1, PCBP2, PCDH7, PCDH9, SERPINA5, PGAM1, PGK1, PHB1, SLC25A3, SERPINA4, PIGR, PIK3R2, PIP, PLXNB3, PML, PMP22, POLD1, POU3F2, PPARA,
PPP1R1A, PPP4C, PRKCZ, MAPK6, MAPK9, MAP2K3, EIF2AK2, PROC, PSMB9, PTH, PTH1R, PTPN12, NECTIN1, RAB1A, RAD21, RARA, RARRES2, RBL2, RBP1, TRIM27, RGS4, RHD, RLN2, ABCE1, RPS3,
RRAS, RRM1, SORT1, SALL1, SAT1, SERPINB3, SERPINB4, SCN1A, CCL4, CCL22, CXCL6, SELPLG, SFRP4, TRA2B, SH3GL2, SIAH2, ST3GAL1, ST3GAL3, SKI, SLC1A5, SLC2A3, SLC6A2, SLC6A8, SLC20A1, SNAP25,
SOD1, SOX3, SPAM1, SQLE, STAT4, SUV39H1, TAL1, TBXA2R, PPP1R11, CRIPTO, TEAD1, TFAM, TFAP4, TIA1, TIMP4, TJP1, TLR3, CLDN5, TNFAIP1, TNFRSF1A, TRAF3, TRAF5, SCGB1A1, UGP2, KDM6A,
VAV1, VIP, WNT7A, WNT7B, XK, XPO1, YWHAE, YWHAG, ZKSCAN1, TRIM25, SLC39A7, EPM2A, CCDC6, NCOA4, ALX1, ST8SIA2, GATD3, AXIN2, CAVIN2, DOC2A, CDC42BPA, SEMA7A, PPFIA1, MKNK1, RUVBL1,
NCOA1, EIF3D, B4GALT3, ABCC3, TNFRSF14, RIOK3, TNFRSF10B, TIMELESS, ANGPTL1, CLDN10, USP14, NMI, TMSB10, LRRFIP1, MAGI1, DLG5, STK17A, LHX2, LONP1, TP53I3, RAB3D, PRDX6, SOCS5, MDC1, VGLL4,
HERPUD1, SART3, SNPH, RASSF2, PIEZO1, KEAP1, TRIM66, RHOBTB1, MRC2, KIF14, FRAT1, TROAP, DNAJB6, UBA2, PTPRU, EDIL3, HIPK3, ARL4C, LRPPRC, PDIA6, NAMPT, PLXNC1, RBM5, FLOT1, STUB1,
RAPGEF3, SPON2, LYPLA1, TACC3, CREB3, GLRX3, RABAC1, IGF2BP1, IGF2BP2, EBP, CCT8, PTGES3, CHL1, FRS2, PPARGC1A, LYVE1, BRD8, EHMT2, STIP1, TMED10, COPS5, RAB31, UPK1A, SOX30, TRIM31,
KIF3A, CORO1A, LZTS1, KLK8, RASSF8, PADI2, FILIP1L, TUSC2, NLRP1, RUFY3, USP33, PHLPP2, SMG1, PLXND1, PHF8, JMJD6, EXOC7, WWC1, TRIM2, HEY1, SRRM2, PADI4, DDAH1, SH3BP4, GABARAPL1,
IL17RA, RASGRP3, ARMC8, PRKD2, PTPN23, RWDD3, DNM3, TES, ZBTB20, PHGDH, TIAM2, FBXO22, MYCBP, LHX6, RGS17, MYEOV, TSPAN13, CACYBP, CRCP, HTRA2, GIT1, CPS1-IT1, LINC00339, CTNNA3, EFEMP2,
ERVW-1, KLK12, SOST, LAP3, RMDN1, INSIG2, WT1-AS, ZMYND10, UCHL5, MAGEC2, DTL, NCKIPSD, SCLY, RAB14, RAB6B, HDAC7, ZFR, CAB39, CMPK1, ARID4B, GALNT7, FXYD5, FGFRL1, RETREG1, SMOX,
DDIT4, TRPM4, TESC, FKBP14, KIF26B, AKIRIN2, PRMT6, RMDN3, PBRM1, NAT10, PACC1, ZNF654, BRF2, TMEM176A, MCM10, RBM38, SOX6, DEPDC1, SYBU, NSUN5, CCDC88A, CACNA2D3, FOXJ2, ACSS2, SULF2,
MYDGF, SLC2A4RG, PNO1, SMYD2, CHPT1, PLAAT1, HACE1, ANKRD36B, ACE2, BCAN, LRRC4, RHBDF1, ATG3, CPEB1, MRPL41, NDRG4, CDK15, GGCT, FTO, WDR77, BHLHE41, BIRC7, NKAP, NLRX1, CENPU,
RIOX1, NOL9, PEAK1, LPCAT1, GGNBP2, ATAT1, MED28, PPP1R2C, PDCD1LG2, ITIH5, LIMD2, CLPTM1L, TRIM11, TXNDC5, SACK1D, VMP1, TRAPPC9, REG4, SYVN1, MAK16, SPINK7, LINC00467, TNS4, GFM1, MED30,
PYGO2, CDCA5, MCM3AP-AS1, LMTK3, OSBPL5, ANTXR2, TMEM45B, TIPE1, HSPB6, LINC00628, IQGAP3, ACVR1C, OSR1, DCBLD2, OCIAD2, CD109, FOXR2, S100A16, CTCFL, PIWIL4, CFAP251, KIF18B, APCDD1, COMMD7, RMDN2,
DTX3L, ZNF746, MIR124-1HG, LRATD2, FMR1NB, FSIP1, LINC00858, CADM4, MUC20, DIPK2A, MED19, SKA3, IL27, TAB3, H19, PRECSIT, FBXL19-AS1, CXCL17, TUSC7, TMED10P1, ABCB5, PWAR4, NCR3LG1, LINC01116, LINC-PINT,
CENPW, OGFRP1, LIN28B, LINC00668, LINC01194, MIRLET7D, MIRLET7I, MIR181C, NR2F1-AS1, MIR371A, DUXAP10, MIR520A, MIR524, MIR522, HAS2-AS1, MIR9-2HG, TPTE2P1, LGALS7B, MIR487B, MIR552, MIR572, MIR588, MIR593, MIR595, MIR597,
MIR610, MIR620, MIR623, MUC5B, STXBP5-AS1, MIR767, MIR766, MIR802, SNHG8, MIR147B, MIR665, MIR885, MIR939, MIR365A, ZNF667-AS1, IQANK1, C20orf181, ACTA2-AS1, TRAP, TMEM238L, DEFB4B, MIR1296, MIR1298, MIR1256, MIR1231,
MIR1205, MIR1258, MIR1207, MIR1266, MIR1291, FTX, MIR663B, GAPLINC, LINC00963, MIR210HG, TTN-AS1, LINC00707, MINCR, EGFR-AS1, BANCR, FOXD3-AS1, PCAT14, GATD3B, LINC01287, GACAT3, LINC01638, MYOSLID, NKILA, LOC108004545, LINP1,
H3P17, H3P47, A2M, ABCA4, ABL2, ACAT1, ASIC2, ACHE, ACP5, ACTA2, ACTG1, ACTG2, ADA, GRK3, TLE5, AGTR2, NR0B1, CRYBG1, ALPI, ALPP, AMFR, APCS, BIRC2, AQP9, ARAF,
ARRB2, ART1, ASAH1, ZFHX3, ATF4, ATP1A1, ATP5F1B, ATP6V0C, ATP7A, ATR, BAAT, BAK1, BARD1, BCHE, BCL2L1, BCL2L2, BCL3, BCR, BDKRB2, BMP1, BNIP3, FOXL2, MYRF, CA2, CAPG,
CAPN1, CAPS, CAV2, CCND3, CD7, CD14, CD19, CD28, SCARB1, CDH4, CDKN2D, CDR1, CDX1, CENPA, CHD1, CHD4, CHUK, CISH, CKS1B, CMKLR1, ABCC2, COL1A2, COL4A1, COL7A1, COL13A1,
COMP, CP, CPB2, CPM, CRABP2, CRIP2, CSTA, CSTF2, CTAG1B, CTLA4, CTNNA2, CYP17A1, CYP27A1, DAP, ACE, DDB2, DHX15, DEFA1, DEFA5, DES, DHCR24, DIO3, DKC1, DNTT, DOCK2,
DPYD, DRD2, ARID3A, DSC2, DUSP2, DVL1, E2F2, S1PR3, EEF1A1, EEF1A2, EFNB3, EGR3, EIF4A1, SERPINB1, ELAVL2, ELF5, ENPEP, EPHA8, EPHB3, EPOR, F9, FABP3, ACSL1, ACSL4, FBP1,
FDXR, FGF3, FGF8, FPR1, FRG1, FSHR, FTL, FYN, GALNT1, GALNT3, GATA1, GCNT2, GEM, GFPT1, GFRA1, GLI3, GLUL, GMPR, GNAS, UTS2R, MKNK2, GRB14, GRIA1, GRIA3, ARHGAP35,
GRM1, GRM4, CXCL2, CXCL3, PDIA3, GSR, GSTM3, GTF2H4, HBE1, HLA-B, HLF, HLA-F, HMGB2, HMGCS2, HNRNPD, HOXA2, HOXA4, HOXA6, HOXA7, HOXA11, HOXD3, HOXD8, HPGD, HSF2, HSP90AA2P,
HTR1D, IRF8, ID2, IDS, IGHA1, RBPJ, IL4R, IL5, IL7, IL9, IL15, ILF2, ILF3, ING1, EIF3E, IRF3, ITGA4, ITGB2, EIF6, ITGB6, JAG2, JAK3, KCNN3, KCNN4, KLK1,
KIF11, KIF22, KRT6A, KRT14, LAMA2, LCP1, LECT2, LETM1, LGALS8, LMO1, LRP5, LTA, LTB, LTBP2, SH2D1A, LYZ, MAP2, MAS1, MEFV, MAP3K4, MAP3K5, MFGE8, MELTF, MGAT3, MAP3K9,
FOXO4, CITED1, MT1B, MT1X, NUDT1, MTR, MTX1, HNRNPM, SEPTIN2, NELL2, NEUROD1, NFATC4, NFE2, NFIC, NFKB2, NID1, NKX3-1, NMB, NME2, NPTX2, NRCAM, NRF1, NTRK3, NUP88, OCA2,
OGG1, OPA1, OPCML, OPRD1, OTX1, PAFAH1B1, PAX5, PCDH8, PDCD1, PDE4A, PDE4D, PDGFB, ENPP2, PER1, PFDN1, PI3, PIK3C2B, PI4KA, PKP2, PLCB2, SERPINF2, PLP2, PMS2, PON3, POU1F1,
POU2F1, CTSA, PPIB, PRCP, PRKACG, MAPK4, PRSS1, PSD, PSMA7, PSMD4, PTGER2, TWF1, PTMA, PTPN4, PTPN9, PTPRA, PTPRF, PTPRK, RAB6A, RAD9A, RAG1, RALA, RBBP6, RBBP8, RBM3,
RBP4, RCN2, REG1B, RELB, REN, UPF1, RFX1, RGS2, RGS7, RIT1, BRD2, RNH1, RPA1, RPS6, RPS19, RPS27A, CLIP1, SAA2, SALL2, ATXN1, SCN5A, CCL1, CCL3, CCL11, CCL15,
CCL17, CCL24, CXCL11, SFPQ, SRSF3, SFTPD, ITSN1, SH3GL3, SHH, SIX3, SKIC2, SKP1, SLC3A2, SLC4A1, SLC12A3, SLC12A4, SLIT3, SMARCA2, SMARCE1, SMO, SMPD1, SNRPF, SNRPN, SOX15, SPRR2A,
TRIM21, SSX2, STX1A, VAMP2, SYP, TAPBP, TARBP2, TAT, TCEA1, HNF1A, HNF1B, TCN1, TDO2, TERF1, TFCP2, TG, TGM3, KLF10, TKT, CLEC3B, TRAF1, HSP90B2P, TRO, TRPC1, TRPC3,
TRPM2, TRPS1, PHLDA2, TTK, TTR, TXNRD1, TYMS, TYR, UBE2I, UBE2N, UBE2V1, UCN, UCP2, UCK2, NR1H2, UQCRC2, UQCRFS1, USF2, USP1, VDAC1, VEGFB, VIPR1, VRK1, WNT3, XPNPEP2,
ZAP70, ZIC1, ZBTB16, TRIM26, SLC30A2, MEMO1, CSDE1, DAP3, PXDN, LEPQTL1, MANF, ST8SIA4, PLA2G7, TFEB, ARHGEF5, BRD3, LHX3, MLLT10, PDHX, CUL5, PTP4A2, CDK2AP1, NRIP1, USP11, TKTL1,
AXIN1, MAD1L1, PLA2G6, PLA2G10, STK24, CUL3, SORBS2, OGT, MAP4K3, PPFIBP2, PPFIA4, GCM1, COPS3, BARX2, PIR, PIAS1, CDK10, PDLIM4, NOP14, NUMB, TNKS, HYAL2, CTNNAL1, ADAM19, TNFSF13,
TNFSF12, TNFSF9, FADD, SNAP23, CDKL1, FGF18, ALKBH1, AKAP4, ZPR1, CPNE3, MTMR3, CCNA1, CPNE1, FOXH1, NOL3, MPZL1, CLIC3, RNF8, AIP, PSTPIP1, PRC1, ASH2L, CLDN2, USP10, USP8,
PDLIM1, CBFA2T2, ATG12, NEURL1, MAP3K13, LGI1, XPR1, NOLC1, DLGAP1, CYTH2, GPR55, PPIG, RAB9A, KIF3B, RECQL4, LPXN, QKI, PICK1, HAND2, NAPSA, TBPL1, SCAMP1, GMFG, CELSR1, UBE3C,
SETD1A, SLK, RAPGEF5, RNF144A, BMS1, MAML1, CUL7, ARHGAP11A, ARHGEF11, MELK, FAM30A, TLK1, TELO2, HELZ, RBM8A, GFPT2, USP3, MVP, RBX1, RCE1, PTBP3, KCNE2, NR2E3, PARP2, ABCB6,
NR1H3, HUWE1, ARPC4, ACTR3, ARPC2, BCAP31, PSME3, GDF11, SPRY1, CNKSR1, CDK2AP2, UBE4B, EFS, LILRB2, CLEC4M, TFG, CCL26, TRIM22, NOD1, MYL9, WFDC2, SPAG11B, MYCNOS, RBM14, TIMM17A

Disease: Tumor Cell Invasion
UMLS: C1269955
